Organism: Mus musculus
Source: Mouse Genome Informatics, Mammalian Phenotype annotations of single-gene genotypes

Genes whose perturbation gives this phenotype (27):
- Cdk20 (cyclin dependent kinase 20): Cdk20<tm1.1Jegg>/Cdk20<tm1.1Jegg> PMID:28817564
- Col9a2 (collagen, type IX, alpha 2): Col9a2<tm1b(EUCOMM)Wtsi>/Col9a2<tm1b(EUCOMM)Wtsi>
- Cyp27b1 (cytochrome P450, family 27, subfamily b, polypeptide 1): Cyp27b1<tm1b(EUCOMM)Hmgu>/Cyp27b1<tm1b(EUCOMM)Hmgu>
- Duoxa2 (dual oxidase maturation factor 2): Duoxa2<tm1b(KOMP)Wtsi>/Duoxa2<tm1b(KOMP)Wtsi>
- Fbn2 (fibrillin 2): Fbn2<em1(IMPC)Rbrc>/Fbn2<em1(IMPC)Rbrc>
- Fgf9 (fibroblast growth factor 9): Fgf9<Eks>/Fgf9<Eks> PMID:12140681
- fl: fl/fl
- Flnb (filamin, beta): Flnb<Gt(RRF239)Byg>/Flnb<Gt(RRF239)Byg> PMID:17635842; Flnb<tm1Vshn>/Flnb<tm1Vshn> PMID:17510210
- Fmn1 (formin 1): Fmn1<ld-Lsk>/Fmn1<ld-Lsk> PMID:17554679
- Hoxa11 (homeobox A11): Hoxa11<tm1Ssp>/Hoxa11<tm1Ssp> PMID:7902826
- Hoxd11 (homeobox D11): Hoxd11<tm1Ipc>/Hoxd11<tm1Ipc> PMID:7816839
- Hoxd12 (homeobox D12): Hoxd12<m1Hsj>/Hoxd12<m1Hsj> PMID:19108020
- Ift80 (intraflagellar transport 80): Ift80<tm1a(KOMP)Wtsi>/Ift80<+>
- lgl (legless): lgl/lgl PMID:3406741
- Lrrk1 (leucine-rich repeat kinase 1): Lrrk1<tm1b(KOMP)Wtsi>/Lrrk1<tm1b(KOMP)Wtsi>
- Ltbp1 (latent transforming growth factor beta binding protein 1): Ltbp1<tm1a(EUCOMM)Wtsi>/Ltbp1<tm1a(EUCOMM)Wtsi>
- Morc2a (microrchidia 2A): Morc2a<em1(IMPC)Wtsi>/Morc2a<em1(IMPC)Wtsi>
- Pkd1 (polycystin 1, transient receptor potential channel interacting): Pkd1<tm1Rsa>/Pkd1<tm1Rsa> PMID:11593033
- Ror2 (receptor tyrosine kinase-like orphan receptor 2): Ror2<tm1Gdy>/Ror2<tm1Gdy> PMID:10700181
- Rpl10a (ribosomal protein L10A): Rpl10a<em2Mbar>/Rpl10a<em2Mbar> PMID:36123354
- Runx2 (runt related transcription factor 2): Runx2<tm1Mjo>/Runx2<tm1Mjo> PMID:10072783
- Sfn (stratifin): Sfn<Er>/Sfn<Er> PMID:479550
- Sik3 (SIK family kinase 3): Sik3<tm1a(EUCOMM)Hmgu>/Sik3<tm1a(EUCOMM)Hmgu>
- Slc29a4 (solute carrier family 29 (nucleoside transporters), member 4): Slc29a4<tm1b(KOMP)Wtsi>/Slc29a4<tm1b(KOMP)Wtsi>
- Tbx15 (T-box 15): Tbx15<tm1Akis>/Tbx15<tm1Akis> PMID:15652702
- Tent5a (terminal nucleotidyltransferase 5A): Tent5a<em1(IMPC)Ccpcz>/Tent5a<em1(IMPC)Ccpcz>
- Tram2 (translocating chain-associating membrane protein 2): Tram2<tm1a(KOMP)Wtsi>/Tram2<tm1a(KOMP)Wtsi>

Further genes annotated to more specific terms (58):
- Amer1 (APC membrane recruitment 1)
- Bpnt2 (3'(2'), 5'-bisphosphate nucleotidase 2)
- Ccn2 (cellular communication network factor 2)
- Chkb (choline kinase beta)
- Col2a1 (collagen, type II, alpha 1)
- Cyp51 (cytochrome P450, family 51)
- Dbf (doublefoot)
- Egr2 (early growth response 2)
- Evc (EvC ciliary complex subunit 1)
- Evc2 (EvC ciliary complex subunit 2)
- Evx2 (even-skipped homeobox 2)
- Fbn1 (fibrillin 1)
- Fgf10 (fibroblast growth factor 10)
- Fgf18 (fibroblast growth factor 18)
- Fgfr3 (fibroblast growth factor receptor 3)
- Foxc1 (forkhead box C1)
- Gdf5 (growth differentiation factor 5)
- Gli2 (GLI-Kruppel family member GLI2)
- Gli3 (GLI-Kruppel family member GLI3)
- Grem1 (gremlin 1, DAN family BMP antagonist)
- Hotair (HOX transcript antisense RNA (non-protein coding))
- Hoxd13 (homeobox D13)
- Ifitm5 (interferon induced transmembrane protein 5)
- Ift172 (intraflagellar transport 172)
- Il6st (interleukin 6 signal transducer)
- Islr (immunoglobulin superfamily containing leucine-rich repeat)
- Lgi4 (leucine-rich repeat LGI family, member 4)
- Lnpk (lunapark, ER junction formation factor)
- Nabp2 (nucleic acid binding protein 2)
- Nipbl (NIPBL cohesin loading factor)
- Npr2 (natriuretic peptide receptor 2)
- Ofd1 (OFD1, centriole and centriolar satellite protein)
- Pappa2 (pappalysin 2)
- Pbxip1 (pre B cell leukemia transcription factor interacting protein 1)
- Pds5b (PDS5 cohesin associated factor B)
- Phex (phosphate regulating endopeptidase homolog, X-linked)
- Phospho1 (phosphatase, orphan 1)
- Pkdcc (protein kinase domain containing, cytoplasmic)
- Postn (periostin, osteoblast specific factor)
- Prrx1 (paired related homeobox 1)
- Pthlh (parathyroid hormone-like peptide)
- Rdh10 (retinol dehydrogenase 10 (all-trans))
- Rpl38 (ribosomal protein L38)
- Rspo2 (R-spondin 2)
- Sc5d (sterol-C5-desaturase)
- Sfrp2 (secreted frizzled-related protein 2)
- Slc10a7 (solute carrier family 10 (sodium/bile acid cotransporter family), member 7)
- Smpd3 (sphingomyelin phosphodiesterase 3, neutral)
- Socs2 (suppressor of cytokine signaling 2)
- Sox9 (SRY (sex determining region Y)-box 9)
- Sp8 (trans-acting transcription factor 8)
- Tfap2a (transcription factor AP-2, alpha)
- Tgfb2 (transforming growth factor, beta 2)
- Tnni2 (troponin I, skeletal, fast 2)
- Trp63 (transformation related protein 63)
- Vkorc1 (vitamin K epoxide reductase complex, subunit 1)
- Wnt5a (WNT family member 5A)
- Zeb1 (zinc finger E-box binding homeobox 1)

Phenotype: abnormal radius morphology
any structural anomaly of the short bone of the lateral forearm
Identifier: MP:0000552
Parent terms: is a abnormal forelimb zeugopod morphology; is a abnormal limb long bone morphology
Child terms with annotated genes: absent radius (9); bowed radius (19); decreased diameter of radius (3); increased diameter of radius (5); fused radius and ulna (2); increased radius size (4); decreased radius size (40)
